Organism: Homo sapiens
Source: Harmonizome dataset InterPro Predicted Protein Domain Annotations
Set type: protein domain
Association: protein-protein domain associations by sequence similarity to domain signatures
Measurement: association by computational motif search

Genes (14):
AQP1, AQP10, AQP11, AQP12A, AQP12B, AQP2, AQP3, AQP4, AQP5, AQP6, AQP7, AQP8, AQP9, MIP

Gene list: Major intrinsic protein
Link: https://www.ebi.ac.uk/interpro/entry/IPR000425
